Compound: Stilonium iodide
Species: Homo sapiens
Database: DSigDB
Evidence: PubChem bioassay activity

Targets (15):
- APOBEC3A (apolipoprotein B mRNA editing enzyme catalytic subunit 3A): IC50_Mean 2.33 uM
- AR (androgen receptor): Potency 10.5909 uM; Potency 13.4481 uM; Potency 16.7855 uM; Potency 18.9959 uM
- TDP1 (tyrosyl-DNA phosphodiesterase 1): Potency 2.5929 uM; Potency 3.6626 uM; Potency 4.2172 uM; Potency 4.6109 uM
- MRGPRX1 (MAS related GPR family member X1)
- CHRM5 (cholinergic receptor muscarinic 5)
- CHRM4 (cholinergic receptor muscarinic 4)
- APOBEC3G (apolipoprotein B mRNA editing enzyme catalytic subunit 3G): IC50 2.57 uM
- CHRM1 (cholinergic receptor muscarinic 1)
- CYP19A1 (cytochrome P450 family 19 subfamily A member 1): Potency 29.8493 uM
- NFE2L2 (NFE2 like bZIP transcription factor 2): Ratio Potency (uM) 6.6819 uM; Potency 14.581 uM
- CTDSP1 (CTD small phosphatase 1): IC50 20.224 uM
- BAZ2B (bromodomain adjacent to zinc finger domain 2B): Potency 56.2341 uM
- ESR1 (estrogen receptor 1): Potency 5.3538 uM; Ratio Potency (uM) 12.9418 uM; Ratio Potency (uM) 15.6793 uM; ER Potency (uM) 23.7101 uM
- CFTR (CF transmembrane conductance regulator)
- PAX8 (paired box 8)
